Drosophila heteroneura: curated Gene Ontology annotations
Source: UniProt-GOA
Evidence codes: ISS sequence or structural similarity

alcohol dehydrogenase (NAD+) activity (molecular function, GO:0004022)
- Adh (Alcohol dehydrogenase): enables, ISS
